Organism: Homo sapiens
Source: Harmonizome dataset Pathway Commons Protein-Protein Interactions
Set type: interacting protein
Association: protein-protein associations from low-throughput or high-throughput protein-protein interaction data
Measurement: association by data aggregation

Genes (1394):
ARCN1 INTS3 DRG1 PPM1D RFC1 THUMPD1 MED1 PRMT1 PFKM C1QBP EXOSC10 RPL22 USP39 ESF1 EIF2B4 BABAM1 ZRANB2 EIF3M DDX21 USP9X UTP23 POLD1 HNRNPLL PTCD3 XPO6
SRSF6 KIF3A HIP1R HSPA1B MCM4 MPO CCT2 LARP4 ACTBL2 RPS21 NME1 RBBP5 MATR3 HNRNPA0 RPS10 RPL12 ALYREF PAXIP1 BRIX1 G3BP1 NIBAN2 PATL1 ZC2HC1A CPSF4 HDAC1
PPP1CA ENO1 FGFBP1 EIF3C FBL IFI16 RBM12 RPP38 LSM14B ALKBH5 SNX12 DDX1 DARS2 CNOT10 ZNF787 NCAPG INTS13 PBRM1 PYCR3 RPS16 RPS4X MOGS BCLAF1 RPS6KB2 TRAP1
CHD3 PSMD2 SGPL1 TARS2 PPM1B MAD1L1 PEG3 RRP12 EIF4G2 CSE1L H2AC13 PUM1 EEF1B2 PRKAG1 BRD8 CAMSAP3 PECR NOP56 DGKG KIFBP PCBP2 UNC45A MAGT1 POGZ NIPBL
DDX6 GEMIN6 VPS51 SYNCRIP H1-2 BPIFC MICU1 SOS1 PSMD3 FASN SOX15 RNASEH1 MRPS28 CCT3 DIS3L2 FANCD2 RBM45 MYO15B LSM14A HNRNPD HP1BP3 HNRNPDL SMAD4 MPG POLR2A
PPP1R10 CBX5 CNOT1 PRPF40A PABPC4 ROCK2 RUVBL1 SRP14 COPA NXF1 DHX30 PDLIM7 AUH IRS4 EIF3D RING1 HNRNPA1 ANKRD30B EIF2D PSMC3 ARGLU1 SUB1 SREK1 PDCD6IP POTEKP
NUCLEOLIN COPS6 BTAF1 NSUN5 USO1 RBM39 SDAD1 GMPS XRCC5 PKP3 MVP HNRNPAB DHX8 GNB3 EIF2AK2 WRNIP1 ADAR ITPK1 POLDIP3 SETX DDX17 SNUPN ZNF326 VPS25 CUL1
GTF2I PRKDC PSMC6 BZW2 HNRNPU MRPS14 PLCD3 CKAP5 ELAVL1 POLD2 PCNT PICALM CNBP IPO7 EXOC1 TFPI TTK TSLIG3C POLR3C EPB41L5 KHDRBS1 LARP4B PRPF6 SRP9 KPNB1
PELP1 LSM4 RBM10 TUBB3 KIF27 RPS24 RCOR1 SF3B4 THBS1 MTFMT RPL6 SLC25A5 MSH6 RPS7 NCOR1 SLC1A3 PABPC3 NUF2 SFPQ LAMA5 RPS8 P4HB ZC3H4 GNA14 MAGEA6
PUS7L EML4 VARS2 SRRT PRMT5 NUP107 NSRP1 SMARCC1 ACTA1 RPL31 GTPBP4 MRPL12 SMARCC2 SNW1 DOCK2 DDX41 CCT7 RARS2 MRPS23 BCAS2 HNRNPK ILF2 ANLN MRPS35 LARP1B
ATP5PB CPSF6 HSPB1 GTF3C4 MSH2 RPL5 RPS5 GNL2 H3-3A TSLIG3A TYRO3 RPL15 BID HSPA8 CELF1 VRK1 ZC3H11A ORC3 ATXN2L AFG2A RPS29 OLA1 COPG1 RPS6 CCT4
ARFIP1 FYTTD1 TRIP12 PKN2 DEPDC7 TMOD3 TIAL1 UPF2 SRP19 EXOC2 BLM NRF1 MYL6 SPEN SRRM1 TJP2 PIK3R4 TUBGCP2 HNRNPH1 PIK3C2A TAF12 MRPL11 SUPT5H INTS1 S100A9
SEPTIN9 APEX1 HSPD1 SFI1 SRSF1 YES1 DGKE PPP2R1B HMGB1 CAVIN3 HACD3 MARK2 RIF1 ESYT2 BRD4 ARF5 GOLGB1 SERBP1 TRIM21 KCTD3 RNF2 DDRGK1 EIF4A2 LIMA1 KPNA2
H1-10 DOCK8 ACTB ELF2 NR2F2 CDC42 PAK4 SNX2 PCBP3 PPIA FEN1 NCAPD2 PARP1 ENAH HTATSF1 DTYMK ASF1B DHX57 EIF3H MRPS34 CHD8 AIMP2 CDC27 RPS19 NCAPH
MPP2 H4C6 VPS36 HNRNPA3 FMR1 ETV6 TRIM56 CDK2AP1 LSM6 EIF3I DUS3L UHRF1 FHOD1 CALM1 ATP5PO DNAH1 RANGAP1 RPL17 DSP EIF2S1 SEH1L ELP1 NOP16 NSD2 GPKOW
MRPL48 MCM5 KARS1 PNN AP1B1 IGF2BP3 RECQL ATP5F1D ABCF1 MAGEE2 ATP6V1B2 DNM2 RPL38 MAP4 CAPZA1 FAU TRA2B RPL13 KIF21A HSDL2 RPS3A NONO RNF130 RPS15 RAD18
WDR5 BUD23 STXBP5 DDX39A KHSRP NFATC2IP XAB2 GATAD2A MYH9 NDUFS1 SRSF4 CDC20 SNU13 ROCK1 POLRMT HARS1 SCYL2 PURA LSM3 SNAPC4 ESYT1 YWHAE RPN1 UBAP2L DHCR24
STAB1 RRS1 TBL1XR1 UFL1 YTHDF3 RAD50 SPTBN1 THAP1 RPL23A SIRT7 IARS1 SEPTIN2 PARVB MRE11 GTF2E2 ATIC PIP4K2A DHRS2 ARFGEF2 KCMF1 HSPA12A RARS1 DDB1 DDX56 NELFE
FXR1 TNFAIP2 POLR3E TMPO GVINP1 MGME1 LIG3 DCXR MYCBP2 PAK1 LSM7 ASCC3 GTPBP1 H1-1 MARCKSL1 CC2D1A BZW1 DHX16 YWHAQ CPSF3 NR2F6 PRPF8 AP2M1 TANC2 CCDC124
PRPF4 KPNA1 H1-5 DIAPH1 SNRPE LUC7L THOC2 RPS17 APLP1 RPL32 PPFIA1 PSMD12 ACACA UBA6 EXOSC4 CSNK2A1 S100A10 PPIG ERCC6L PABPC1 TMEM109 MRPL15 SYNE1 H2BC17 MED12L
MRPL40 SART1 HSPA5 NOLC1 AKTIP CCT6A EPB41L2 CTNND1 GEMIN4 FAF1 RANBP2 H1-3 LARP1 DNAJC9 MTHFD1 POP4 TPR CSDE1 SNRPA DMD MAP2K4 SF3A3 BRD7 SRSF5 FARP1
HSP90AA1 DPF2 CSTF2 TRIM25 ACOT9 FUBP3 SRSF9 PSMC1 POLR1E AURKA ERAL1 RPLP1 YBX3 EIF3G LRRC40 CDK9 ABT1 ASF1A UPF1 ANXA7 IQGAP1 HS2ST1 SMU1 RPL7 MARK3
NFKB2 HLTF RFC3 PARVA HEXIM2 AURKB COPS5 IMP3 TUBA3C KANSL1 EPPK1 MAP1S HBS1L RBM19 MPRIP ARID1A SF3B3 TUFM QARS RPL23 RPS14 MRPS2 PWP1 SNRPA1 PATZ1
WDR77 XPO5 S100A11 NF1 CDK12 NELFA EWSR1 PCBP1 MRPL18 RO60 ZFR SUPT16H GRSF1 DDB2 ANAPC1 FLNA SCAF8 ATP5F1C DBR1 CHD4 PGD HUWE1 RBM14 DGKH GRB7
SRPRA RPS6KA4 PRPF19 STAG1 LMNA RXRB DDX54 CPSF1 HMGB2 RAE1 ZNF598 DNM1L EXOC3 CSNK2B CWF19L1 RPL26L1 HNRNPH3 TSR1 CARD10 MED16 GNL3 HSCB HIC2 EPRS1 MRPS7
OXSR1 TOPBP1 UCHL5 UBA52 RPA1 CAD TOX4 PRPF31 DHX15 SF3B2 CSNK1A1 CMAS LIMS1 H1-4 CNP G3BP2 LDHB RBM17 LRRC1 NMT1 NUP153 SMC1A NOB1 STRAP RIOK1
TP53 SMARCAD1 CCDC86 DOCK1 ZCCHC3 HPSE KIF2A FUS DDX39B SLIRP UTP14A DDX50 METTL1 EIF4A1 TRMT112 POLG SUV39H1 ATRX RBM4 API5 RPS15A ACTL6A CELF2 BUD31 MTREX
POLR1C KIF4A MICU2 HNRNPL POLR1A CSTF3 KTN1 NUDT21 PSMC2 UBL4A PYM1 CCNT1 EEF1A1 NOP53 LRRC47 MOV10 EXOC7 SMARCA2 ADNP MAP2K3 COPB1 ADD3 PTCD1 CLTA GATAD2B
HIRA RPLP0 POLR3D EFTUD2 PLAUR PNKP IMPDH2 ZC3HC1 HADHB DYNC1LI2 ARHGEF1 EXOSC7 EHD4 DCTN1 PLRG1 RAD21 TSLIG2 PLOD3 NR2C2 MTA2 PES1 TRIM28 POLD3 MORF4L1 UBE4B
DARS1 MARS1 CFL1 EPB41L3 RPS3 TAOK1 SCAF4 U2AF1 TRMT2A EHMT1 NME2 H2AX AP2A1 CDKN2AIP CSTF1 PSTPIP2 ADD1 CAND1 MORF4L2 RCC1 RTCA TTC4 STK24 CTCF AKAP8
DYNC1LI1 CALD1 TUBG1 CDC5L LRPPRC LARS1 RPS27 NOM1 NELFCD GSPT1 TMEM214 RPS9 CLINT1 RPL21 DIAPH3 SF3B5 TRMT6 CAPG DDX3X SPIN1 NOP9 USP48 KIF2C EPB41 DAP3
NAA38 PSMD13 TUBA4A PIK3R2 CDC73 SRSF7 IK EPB41L1 MRM1 MRPS11 EIF3K MAP7 GRWD1 DYNC1H1 WDR18 PTBP1 SMURF2 CAMK2G STRBP TRUB1 STAU1 MBD3 LGR4 RBM22 HSPH1
TCP1 TARDBP UTP3 SMC3 NUDC GTF2E1 RNF32-DT CMYA5 NUFIP2 GPATCH4 SSB LSM12 SSBP1 TPX2 PEG10 MPHOSPH10 HNRNPM HSP90B1 PSMC4 ZC3H15 PRRC2A COPB2 HNF4A PUM2 SRP68
IGF2BP2 EHHADH MRPS15 RGS3 NELFB RFC5 SAG RPL19 MDN1 EIF4G1 RPS2 SAFB2 SPATS2L EXOC4 CLP1 KTI12 DOCK5 CTNNA1 POLR2E NPM1 CPNE8 KNL1 ANAPC7 PUS7 NUP37
AKAP1 ANAPC2 EEF1G SIN3A HAUS7 TRA2A EEF1D ERI1 NOP10 ZW10 WIZ SRSF2 CHCHD1 GUF1 TUBA1C RPL18 PRCC PPIL4 GAR1 CHEK1 PSMD1 LENG9 DDX18 MTA3 DDX46
TECR CWC15 RBM26 TAF9 NIPSNAP1 TJP1 DIS3 NSF FANCI MELK XRN2 TRIP13 AFG2B RSL1D1 EXOSC6 SMC4 SRRM2 HDAC2 LAS1L ESRP2 PHF5A WWOX DDX27 RUVBL2 DDX5
RASAL3 MCM3 CLASP1 NSUN2 NOC3L SLC25A3 MED12 HEXIM1 RPS12 ZBTB7C GPS2 PRKCI SRPRB ORC2 NOP14 LRWD1 SF3B1 MAP2K7 NUDT16 PFKP ACIN1 CRYBG1 NOC4L CHLSN CCDC88C
SCRIB SSR4 RFX5 DDX23 KIFC1 IPO5 C19orf53 NFIC PRP4K SNRPD1 MED4 ACTR1A YLPM1 CHD7 KCTD12 CCT8 ATP5F1A TUBB1 BMS1 SNRNP70 MAP4K4 MYO1C RACGAP1 EHD1 CHD1L
GNAS GTF2B NBN MAGED2 PDF VPS29 RPL37 BRD2 GTF3C1 NUP93 COPG2 EEFSEC FUBP1 UBE2N EIF3E TUBB PCF11 MRPS26 LSG1 RBBP4 RALY YTHDF2 AQR UBA5 RTRAF
CDC16 PPP2R1A CFAP410 GSDME H1-0 PNPLA6 BUB1 QKI CSN2 CIRBP ECT2 CENPV LONP1 METTL13 SCAF11 ARF4 LSM1 TUBB4B CHTF18 SMARCB1 VPS35 ILF3 MAP2K2 COPS3 RPL26
EBNA1BP2 VPS26A MRPS9 CDK1 RFC2 CNOT12 EXOC5 TRMT61B SNRPD2 HNRNPF PKM POLR2H USP10 GTF3C2 TXN ACTR2 ANXA2 ATAD3A KDM1A LIN28B GAPDH LAD1 GTF3C3 MRPS18C TIA1
TAF15 SPTAN1 CSK RPL8 RPL35 INTS6 MEX3C SEC31B ERH TRIM29 EIF5B ABCF3 YBX1 UMPS STAT3 NACC1 DYNLL1 HSD17B8 EIF2S2 A1CF RNMT TFB2M ETF1 KCNAB1 GCN1
HNRNPUL2 MLKL U2AF2 EIF3B DKC1 TLN2 SUGT1 BUB3 CCT5 YEATS4 SF3A1 HELLS DECR2 KIF11 GULP1 SNRPD3 UBB EIF4E HARS2 VASP MRPL41 HNRNPR HMGB3 TSG101 RPS13
SQSTM1 HNRNPUL1 CWF19L2 ARRB2 NUSAP1 AP3B1 RPL4 ZYX PHF3 DIDO1 YARS2 EEF1A2 HNRNPC PLOD1 TTN PHGDH MYBBP1A ZCCHC8 LDLRAP1 AIFM1 CPSF7 LYZ USP24 ANXA11 CCDC59
FAM120A RBM7 LUC7L2 NPLOC4 UBE2S CAPRIN1 SF1 TRRAP ASCC2 RBM42 BAZ1A SLTM PTBP3 FIP1L1 EPS8L2 HSD17B4 SMN2 HNRNPA2B1 XRCC6 TCOF1 THOC1 YTHDC2 RPL3 SENP3 DDX55
CDK3 EIF4B CNOT3 ASPH RBM15 SMARCD1 EIF2S3 EDC4 IKBKG MRPS16 DDX19B VPS33A EEF1E1 UBN1 VCP TRMT61A SMARCA5 SYMPK CPSF2 TDRD5 RPLP2 SEPTIN7 ARRB1 PPM1A LYAR
COBLL1 MAP3K1 RAVER1 RPS4Y1 TOP1 DDX47 CLTC TOE1 METTL16 FASTKD2 POP1 DDX19A MACF1 WDR6 DNAJC13 POLR2B TUBA3E RBM3 ARPC5 TUBGCP4 HKDC1 AIMP1 STAG2 DDOST PLA1A
EIF3A POP5 ARHGAP32 BUB1B SUMO2 SRP72 PBXIP1 DMAP1 POLR2C SF3A2 POLR3A MRPL9 MRPS31 SRP54 RPS23 EXOSC5 U2SURP MRPS27 SEC23A HSPA9 YY1 NDC80 AGBL1 MRPS18B PTRH2
POLR2D RPL27 TBL2 FERMT1 ATM DHX9 SMCHD1 PSMD11 RPUSD2 YWHAG POLE PSMC5 WDR33 CLPB NAT10 MTDH SNRNP40 EIF3F GTF3C5 MARCKS PELO RBMX AP2B1 PRRC2C FN1
NARS1 DGKZ SUMO1 RPL10 LUC7L3 SLC3A2 SHROOM3 KCNAB2 RPP30 FAR1 RPS11 SMARCE1 ATR ARF6 EMG1 TRMT1L NARS2 MTHFD1L WAPL DDX28 SND1 RAMAC DDX42 UBE2Q1 BCL7C
DHX38 SEC24C INTS8 CCNB1 TENT5A DNAJA1 SRSF11 MRPL22 SEC23B MRPS17 CDK2 NOA1 DDX3Y LSM2 VIM CPNE3 EIF3L UBE2A PLK1 ARHGEF2 ZNF638 AHNAK EIF4H CDC23 PRPF3
PTBP2 PABPN1 RPS26 PUM3 PUF60 RPSA SNRNP200 LMO7 HSPA6 PUS1 RPL27A RTCB POLR1G CTTN ZFP91 THRAP3 GTPBP10 STK38 ACLY RPL13A RBM27 NCOR2 PARP4 NCAPD3 GSN
MDM2 DNAH3 TNPO1 COLGALT1 COL17A1 NRG1 PTCH2 RFC4 SMARCAL1 RFX1 RPS18 PNO1 CKAP4 SHC1 ERCC1 EIF4A3 MLH1 INA NUP155 SNRPB2 SRSF3 INTS12 GEMIN5 ME2 PSPC1
UBE2M RPL36 TFAM HADHA IPO9 SLC27A2 RPL36A NSUN4 ARR3 LDHA EIF2A XRCC1 DCTN2 BYSL ILK TAF5L USP7 SNRPC ARAP1 XPOT RPS28 SHMT2 NOC2L VPS33B CPT1A
BACH2 DECR1 ATP5PD LRRC59 RNF17 UBC LIN7C SUPT4H1 LARP7 RPL7A DAZAP1 SMC2 TLN1 RPF2 RPL24 RBBP7 TWF1 EXOSC9 SSUH2 CHERP RPS25 HSPA7 SUPV3L1 HSP90AB1 STK38L
SHOC2 YTHDF1 KMT2D TUBGCP3 CAVIN1 DPY30 ZC3HAV1 IGF2BP1 HNRNPH2 YWHAB TSLIG3B TSN POLR2I PLEC CCAR1 MRPS12 RPS4Y2 NAP1L1 APBB1IP

Set: HDLBP
high density lipoprotein binding protein. The protein encoded by this gene binds high density lipoprotein (HDL) and may function to regulate excess cholesterol levels in cells. The encoded protein also binds RNA and can induce heterochromatin formation. Three transcript variants encoding two different isoforms have been found for this gene. [provided by RefSeq, Aug 2011] (NCBI Entrez Gene Database, 3069)
Link: http://www.ncbi.nlm.nih.gov/gene/3069
